Organism: Arabidopsis thaliana
Source: Plant Cistrome DAP-seq (O'Malley et al. 2016) (part 2 of 2)
Assay: DAP-seq on PCR-amplified, unmethylated leaf genomic DNA
Peaks: 11770
Target rule: peak summit from 1,000 bp upstream to 200 bp downstream of the gene start

Genes with a peak near their start, continued:
AT4G14900, AT4G14920, AT4G14970, AT4G15030, AT4G15160, AT4G15242, AT4G15450, AT4G15730, AT4G15810, AT4G15820, AT4G15885, AT4G15890, AT4G15940, AT4G15953, AT4G15980, AT4G16040, AT4G16155, AT4G16215, AT4G16260, AT4G16490, AT4G16500, AT4G16550, AT4G16630, AT4G16695, AT4G16710,
AT4G16748, AT4G16900, AT4G16915, AT4G17085, AT4G17453, AT4G17483, AT4G17540, AT4G17560, AT4G17760, AT4G17940, AT4G18205, AT4G18300, AT4G18335, AT4G18920, AT4G19010, AT4G19130, AT4G19140, AT4G19150, AT4G19190, AT4G19390, AT4G19400, AT4G19440, AT4G19920, AT4G19940, AT4G19970,
AT4G20030, AT4G20080, AT4G20095, AT4G20160, AT4G20310, AT4G20760, AT4G21010, AT4G21020, AT4G21065, AT4G21310, AT4G21660, AT4G21820, AT4G22090, AT4G22240, AT4G22290, AT4G22350, AT4G22400, AT4G22470, AT4G22485, AT4G22592, AT4G22720, AT4G23103, AT4G23330, AT4G23500, AT4G23520,
AT4G23540, AT4G23680, AT4G23840, AT4G23930, AT4G23950, AT4G24070, AT4G24090, AT4G24100, AT4G24175, AT4G24320, AT4G24644, AT4G24840, AT4G24880, AT4G25030, AT4G25070, AT4G25090, AT4G25386, AT4G25410, AT4G25580, AT4G25620, AT4G25707, AT4G25710, AT4G25719, AT4G25730, AT4G25890,
AT4G25900, AT4G26410, AT4G26480, AT4G26600, AT4G26670, AT4G26810, AT4G26860, AT4G26870, AT4G26950, AT4G26980, AT4G26990, AT4G27350, AT4G27530, AT4G27652, AT4G27657, AT4G27790, AT4G27870, AT4G27875, AT4G27980, AT4G28005, AT4G28010, AT4G28020, AT4G28025, AT4G28200, AT4G28230,
AT4G28260, AT4G28310, AT4G28362, AT4G28405, AT4G28564, AT4G28652, AT4G28670, AT4G28915, AT4G28990, AT4G29000, AT4G29260, AT4G29310, AT4G29410, AT4G29415, AT4G29480, AT4G29490, AT4G29560, AT4G29580, AT4G29700, AT4G30097, AT4G30100, AT4G30320, AT4G30330, AT4G30390, AT4G30680,
AT4G30750, AT4G30760, AT4G30780, AT4G30872, AT4G30880, AT4G31000, AT4G31010, AT4G31060, AT4G31170, AT4G31340, AT4G31350, AT4G31420, AT4G31430, AT4G31470, AT4G31480, AT4G31520, AT4G31530, AT4G31810, AT4G31830, AT4G32110, AT4G32250, AT4G32265, AT4G32272, AT4G32340, AT4G32510,
AT4G32700, AT4G33060, AT4G33230, AT4G33280, AT4G33355, AT4G33370, AT4G33560, AT4G33760, AT4G33910, AT4G33930, AT4G33940, AT4G34265, AT4G34290, AT4G34310, AT4G34320, AT4G34360, AT4G34540, AT4G34690, AT4G35320, AT4G35335, AT4G35380, AT4G35725, AT4G35730, AT4G35910, AT4G36000,
AT4G36010, AT4G36370, AT4G36520, AT4G36550, AT4G36560, AT4G36580, AT4G36680, AT4G36808, AT4G36850, AT4G37110, AT4G37280, AT4G37380, AT4G37520, AT4G37660, AT4G37830, AT4G38030, AT4G38040, AT4G38090, AT4G38092, AT4G38120, AT4G38140, AT4G38200, AT4G38225, AT4G38540, AT4G38545,
AT4G38550, AT4G38552, AT4G38560, AT4G38670, AT4G38710, AT4G38780, AT4G38781, AT4G38790, AT4G38810, AT4G38932, AT4G39140, AT4G39150, AT4G39160, AT4G39170, AT4G39230, AT4G39235, AT4G39240, AT4G39404, AT4G39550, AT4G39570, AT4G39580, AT4G39590, AT4G39700, AT4G39753, AT4G39795,
AT4G39870, AT4G39930, AT4G39986, AT4G40040, AT4G40065, AT4G40070, AT59, AT5G01170, AT5G01175, AT5G01320, AT5G01670, AT5G01760, AT5G01780, AT5G01870, AT5G01880, AT5G01881, AT5G01910, AT5G02060, AT5G02090, AT5G02180, AT5G02220, AT5G02430, AT5G02450, AT5G02570, AT5G02615,
AT5G02640, AT5G02815, AT5G02870, AT5G02960, AT5G03030, AT5G03090, AT5G03100, AT5G03380, AT5G03460, AT5G03500, AT5G03560, AT5G03660, AT5G03810, AT5G03870, AT5G03930, AT5G03944, AT5G04000, AT5G04160, AT5G04170, AT5G04420, AT5G04440, AT5G04500, AT5G04520, AT5G04610, AT5G04710,
AT5G04790, AT5G04800, AT5G04810, AT5G04885, AT5G04970, AT5G05240, AT5G05330, AT5G05370, AT5G05420, AT5G05450, AT5G05550, AT5G05790, AT5G05795, AT5G05910, AT5G05965, AT5G06043, AT5G06110, AT5G06120, AT5G06180, AT5G06210, AT5G06280, AT5G06330, AT5G06360, AT5G06810, AT5G07135,
AT5G07140, AT5G07152, AT5G07225, AT5G07230, AT5G07400, AT5G07570, AT5G07650, AT5G07890, AT5G07950, AT5G07960, AT5G08050, AT5G08055, AT5G08090, AT5G08250, AT5G08415, AT5G08420, AT5G08500, AT5G08560, AT5G08565, AT5G08650, AT5G08660, AT5G08720, AT5G08770, AT5G08780, AT5G09240,
AT5G09380, AT5G09390, AT5G09540, AT5G09560, AT5G09655, AT5G10130, AT5G10320, AT5G10340, AT5G10625, AT5G10650, AT5G10695, AT5G10700, AT5G10710, AT5G10890, AT5G10920, AT5G11000, AT5G11230, AT5G11580, AT5G11730, AT5G11770, AT5G11780, AT5G11850, AT5G11970, AT5G12010, AT5G12220,
AT5G12300, AT5G12850, AT5G12920, AT5G13340, AT5G13350, AT5G13410, AT5G13470, AT5G13500, AT5G13830, AT5G13920, AT5G13940, AT5G14011, AT5G14050, AT5G14230, AT5G14440, AT5G14450, AT5G14540, AT5G14580, AT5G14680, AT5G14720, AT5G14730, AT5G14790, AT5G14850, AT5G14860, AT5G14970,
AT5G14990, AT5G15070, AT5G15175, AT5G15220, AT5G15500, AT5G15510, AT5G15805, AT5G15810, AT5G15853, AT5G16090, AT5G16220, AT5G16230, AT5G16235, AT5G16285, AT5G16286, AT5G16410, AT5G16420, AT5G16460, AT5G16470, AT5G16720, AT5G16860, AT5G17070, AT5G17165, AT5G17262, AT5G17280,
AT5G17350, AT5G17410, AT5G17500, AT5G17560, AT5G17570, AT5G17630, AT5G18180, AT5G18210, AT5G18525, AT5G18540, AT5G18740, AT5G18790, AT5G18800, AT5G19025, AT5G19050, AT5G19300, AT5G19350, AT5G19370, AT5G19480, AT5G19680, AT5G19850, AT5G19890, AT5G19900, AT5G19930, AT5G19950,
AT5G19960, AT5G20060, AT5G20370, AT5G20430, AT5G20550, AT5G20580, AT5G20660, AT5G20670, AT5G20700, AT5G20740, AT5G20790, AT5G20890, AT5G21020, AT5G21060, AT5G21090, AT5G21100, AT5G21105, AT5G21960, AT5G21970, AT5G22120, AT5G22140, AT5G22150, AT5G22190, AT5G22200, AT5G22280,
AT5G22340, AT5G22355, AT5G22620, AT5G22700, AT5G22730, AT5G22870, AT5G23212, AT5G23250, AT5G23480, AT5G23490, AT5G23610, AT5G23820, AT5G23890, AT5G24000, AT5G24350, AT5G24460, AT5G24480, AT5G24490, AT5G24500, AT5G24570, AT5G24593, AT5G24690, AT5G25070, AT5G25080, AT5G25280,
AT5G25330, AT5G25550, AT5G25590, AT5G25600, AT5G25754, AT5G25800, AT5G25990, AT5G26100, AT5G26130, AT5G26180, AT5G26330, AT5G26680, AT5G26830, AT5G26840, AT5G26890, AT5G26960, AT5G26990, AT5G27330, AT5G27340, AT5G27370, AT5G27390, AT5G27400, AT5G27410, AT5G27510, AT5G27860,
AT5G27970, AT5G27980, AT5G27990, AT5G28000, AT5G28040, AT5G28052, AT5G28090, AT5G28150, AT5G28295, AT5G28615, AT5G28660, AT5G28750, AT5G30495, AT5G31412, AT5G32440, AT5G32470, AT5G32613, AT5G34869, AT5G35375, AT5G35380, AT5G35760, AT5G35890, AT5G35930, AT5G36280, AT5G36960,
AT5G37050, AT5G37140, AT5G38360, AT5G38400, AT5G38520, AT5G38670, AT5G38680, AT5G38720, AT5G38730, AT5G38780, AT5G38810, AT5G38820, AT5G38850, AT5G38960, AT5G38980, AT5G38990, AT5G39020, AT5G39080, AT5G40190, AT5G40490, AT5G40500, AT5G40510, AT5G40520, AT5G40530, AT5G40645,
AT5G40660, AT5G40670, AT5G40720, AT5G40847, AT5G40860, AT5G41265, AT5G41270, AT5G41530, AT5G41580, AT5G41750, AT5G41760, AT5G41850, AT5G41940, AT5G41950, AT5G41980, AT5G41992, AT5G42092, AT5G42120, AT5G42420, AT5G42560, AT5G42570, AT5G42635, AT5G42765, AT5G42770, AT5G42960,
AT5G43245, AT5G43390, AT5G43420, AT5G43590, AT5G43960, AT5G44220, AT5G44230, AT5G44290, AT5G44310, AT5G44450, AT5G44540, AT5G44760, AT5G44940, AT5G45200, AT5G45320, AT5G45469, AT5G45472, AT5G45490, AT5G45510, AT5G45580, AT5G45700, AT5G45740, AT5G45745, AT5G45880, AT5G45910,
AT5G46030, AT5G47030, AT5G47090, AT5G47130, AT5G47360, AT5G47460, AT5G47660, AT5G47690, AT5G47930, AT5G47940, AT5G48175, AT5G48530, AT5G48590, AT5G48710, AT5G48730, AT5G49110, AT5G49138, AT5G49280, AT5G49400, AT5G49430, AT5G49435, AT5G49555, AT5G49840, AT5G49850, AT5G50410,
AT5G50460, AT5G50780, AT5G50830, AT5G50840, AT5G50860, AT5G50890, AT5G50930, AT5G51110, AT5G51140, AT5G51195, AT5G51420, AT5G51490, AT5G51510, AT5G51770, AT5G51900, AT5G52070, AT5G52380, AT5G52930, AT5G52950, AT5G52960, AT5G53010, AT5G53260, AT5G53440, AT5G53750, AT5G53800,
AT5G53820, AT5G53850, AT5G53895, AT5G54090, AT5G54100, AT5G54300, AT5G54540, AT5G54550, AT5G54870, AT5G54940, AT5G54970, AT5G55040, AT5G55060, AT5G55100, AT5G55131, AT5G55210, AT5G55220, AT5G55460, AT5G55505, AT5G55508, AT5G55580, AT5G55600, AT5G55610, AT5G55670, AT5G55680,
AT5G55720, AT5G55780, AT5G55855, AT5G56050, AT5G56140, AT5G56369, AT5G56520, AT5G56670, AT5G57170, AT5G57200, AT5G57210, AT5G57370, AT5G57410, AT5G57887, AT5G57890, AT5G58030, AT5G58150, AT5G58160, AT5G58330, AT5G58340, AT5G58450, AT5G58480, AT5G58490, AT5G58530, AT5G58980,
AT5G58990, AT5G59060, AT5G59070, AT5G59140, AT5G59385, AT5G59410, AT5G59480, AT5G59530, AT5G59770, AT5G59940, AT5G59960, AT5G59970, AT5G60030, AT5G60460, AT5G60548, AT5G60720, AT5G60730, AT5G60820, AT5G60840, AT5G60963, AT5G60964, AT5G61180, AT5G61190, AT5G61290, AT5G61340,
AT5G61412, AT5G61490, AT5G61520, AT5G61530, AT5G61865, AT5G62080, AT5G62150, AT5G62200, AT5G62370, AT5G62650, AT5G62930, AT5G63000, AT5G63010, AT5G63080, AT5G63085, AT5G63168, AT5G63195, AT5G63200, AT5G63340, AT5G63380, AT5G63480, AT5G63520, AT5G63550, AT5G63680, AT5G63690,
AT5G63900, AT5G64090, AT5G64160, AT5G64320, AT5G64430, AT5G64572, AT5G64640, AT5G64650, AT5G64670, AT5G64680, AT5G64710, AT5G65000, AT5G65005, AT5G65120, AT5G65180, AT5G65205, AT5G65207, AT5G65220, AT5G65340, AT5G65360, AT5G65440, AT5G65445, AT5G65550, AT5G65560, AT5G65570,
AT5G65609, AT5G65610, AT5G65615, AT5G65660, AT5G65960, AT5G65990, AT5G66060, AT5G66080, AT5G66090, AT5G66120, AT5G66240, AT5G66260, AT5G66840, AT5G66860, AT5G67010, AT5G67020, AT5G67090, AT5G67170, AT5G67220, AT5G67290, AT5G67411, AT5G67430, ATA27, ATARD2, AtATG18a,
AtCaN2, ATCHX8, ATERDJ3A, ATG8G, ATGRIP, ATGSTF13, ATH9, ATHSRP54A, ATK1, ATK5, ATKDSA2, ATKRS-1, ATL43, ATL63, ATMDAR2, ATMIN7, ATNTH1, ATOEP16-2, ATPC2, ATPD, ATPQ, ATPUP13, ATRAD17, ATRER1C1, ATRPAC42,
ATS, ATS1, AtS40-3, ATSAC1B, ATSMC2, ATSTE14B, ATSUV3, ATU2AF35A, ATVPS33, ATXR2, ATZW10, AUG1, AUG4, AUG7, AVA-P4, AXS1, B120, B73, BAM6, BAM7, BAP2, BBX16, BBX21, BBX32, BCDH BETA1,
BEH4, BET10, BETA-OHASE 1, BETA-UP, BGAL14, BGAL16, BGLU19, BGLU3, BGLU43, BGLU46, BGLU7, bHLH115, bHLH39, BI1, BIL4, BIM2, BIO1, BIO2, BIOF, BIP3, BLOS1, BNS, BON2, BPS2, BRCA2(IV),
BRCC36A, BRX, BRXL1, BS14A, BSK1, BSK11, BSK4, BSL2, BT1, BUB3.1, BXL1, bZIP16, BZIP24, BZIP25, BZO2H3, BZS1, c-NAD-MDH1, CAK1AT, CAK4, CalS7, CAM8, CAND1, Cand6, CAO, CAP1,
CARAB-AK-LYS, CaS, CAT5, CAT7, CAX4, CAX7, CAX9, CB5-E, CBL3, CBSX4, CCC1, CCR1, CCR2, CCS, CDC48B, CDC48C, CDF1, CDKC2, CDS1, CEJ1, CEN2, CER4, CFIM-25, CFM2, CGL1,
CH1, CHI, CHR1, CHR40, CHR42, CHX20, CIB1, CIB22, cICDH, CINV1, CIPK15, CIPK17, CIPK18, CIPK26, CIPK7, CIPK9, CKA1, CKA2, CKA3, CKB1, CKX3, CKX7, CLC-E, CLC2, CLE1,
CLE10, CLE14, CLE40, CLH1, CLL1, CLO4, CLPB3, CLPP5, CLPP6, CLPS3, CLT2, CLUB, CLV1, CML23, CMT2, CNGC18, CNI1, CNX5, COAD, COL2, COL3, COL5, COPT3, COR15A, CORI3,
COS1, COX17, CPB, CPD, cpHsc70-1, cpHsc70-2, CPK16, CPK18, CPK34, Cpn60beta2, CPNIFS, CPSF73-II, cPT1, cPT4, CRCK2, CRD1, CRF9, CRK24, CRK29, CRK3, CRR21, CRSH, CRT1, CRY3, CSD2,
CSI1, CSLB01, CSLD2, CSLE1, CSN6B, CSP3, CSP41A, CSR1, CTC1, CTF18, CXIP1, CXIP4, CYCA3;2, CYCA3;4, CYP38, CYP51G1, CYP705A25, CYP706A1, CYP707A4, CYP709B2, CYP71A19, CYP71A25, CYP71A26, CYP71A27, CYP71A28,
CYP71B21, CYP71B36, CYP71B9, CYP76C1, CYP76C4, CYP77B1, CYP78A6, CYP79F2, CYP81F3, CYP89A2, CYP96A15, CYP97B3, CYP98A3, CYP98A9, CYSB, DAA1, DAD2, DAR4, DAU2, DAZ1, DCP5-L, DDB2, DEAR2, DEG14, DEG15,
DEG2, DEG6, DEG9, DELTA-OAT, DER2.1, DFO, DGK5, DGK7, DGL, DGR2, DGS1, DHAR3, DHNAT2, DHS1, DI21, DIN11, DL1B, DL1D, DL1E, DOR, DPD1, DPE2, DRM2, DRNL, DRS1,
DRT100, DRT102, DRT112, DTX35, DYW1, E1 ALPHA, E12A11, E2F3, ECR1, ECT11, ECT2, EDA10, EDA3, EDA4, EDA6, EDA9, EGY2, EIF2, EIF3B-2, EIF4B1, eIF6A, EIP9, ELC, ELF7, ELF9,
ELM1, ELO3, ELP2, EMB1303, emb1379, emb1441, emb1473, EMB1687, EMB1789, emb1796, EMB1873, EMB1923, emb1967, EMB2219, emb2411, EMB2421, EMB2654, EMB2730, emb2734, emb2737, emb2742, EMB2752, EMB2769, EMB2771, EMB2788,
EMB2795, EMB2804, EMB3103, EMB3126, EMB3129, EMB3142, EMB3143, EMB93, EMB975, EMF2, EMP1, ENGase85B, ENO1, ENODL15, ENODL16, ENODL17, ENODL18, ENODL19, ENODL2, ENODL20, ENODL7, EPC1, EPS1, ER-ANT1, ERF10,
ERF11, ERF12, ERF14, ERF38, ERF71, ERF9, ESP3, ET2, ETFBETA, ETFQO, ETR2, EXL2, EXL4, EXLA2, EXO70B2, EXO70F1, EXO70G1, EXO70H4, EXO70H6, EXO84B, EXP3, EXPA9, EXPB2, EYE, FAD5,
FADA, FAH1, FAS2, FASS, FBA4, FBS4, FC1, FCA, FD1, FDM1, FDM3, FEI1, FES1, Fes1C, FEZ, FHA2, FHIT, FHY1, FIB2, FIP1, FKBP15-2, FLA17, FLA2, FLA8, FLOT1,
FLS6, FLU, FMO GS-OX5, FNR2, FOLT1, FRA1, FRI, FRL2, FRO3, FRS2, FRS3, FTRA1, FTRA2, ftsh10, FTSH11, FTSH12, FtsHi1, FUC1, FUS6, FUS9, FUT12, FUT13, FYD, FZF, FZR3,
G3Pp4, G6PD2, GA3OX4, GAD2, GAF1, GAMMA CA2, GAMMA-ADAPTIN 1, GAMMA-TIP, GAMT2, GAPCP-1, GAPCP-2, GATL2, GATL5, GAUT3, GC2, GCH, GCL2, GCN2, GDI, GDPD5, GDU5, GEK1, GEM, GG1, GGPS4,
GGPS6, GH3.1, GH9B10, GH9B18, GH9B5, GIF3, GIK, GILP, GIP1, GLB1, GLCAK, GlcNAc1pUT1, GLDH, GLIP6, GLN1.3, GLT1, GLX1, GLY1, GLYI4, GMII, GPAT4, GPAT6, GPAT8, GPDHp, GPP1,
GRF6, GRF8, GRIK2, GRP19, GRP20, GRX4, GS1, GSA1, GSH2, GSK1, GSL1, GSTF10, GSTT2, GSTU12, GSTU13, GSTU6, GT2, GTA2, GTE8, GulLO1, GulLO4, GulLO5, GUN1, GUN4, HA2,
HA5, HAG1, HAI2, HAM1, HAP6, HB-1, HB-8, HB20, HB26, HBP5, HCF136, HD1, HDA14, HDA15, HDA9, HDG12, HDG3, HDH, HDR, HDT4, HEB1, HEMC, HEN2, HISN5B, HIT1,
HIT3, HK5, HKL1, HKL3, HLS1, HMA5, HMGB2, HMGB4, HP6, HPL1, HRD, HRS1, HSA32, HSC70-1, HSF1, HSFA1E, HSFB2A, HSFB3, HSFB4, HSK, HSP1, HSP23.6-MITO, Hsp89.1, HSP93-III, HTB11,
HTB2, HTR11, HVA22H, HVA22K, HWI1, HXK2, HXK3, HY5, IAA10, IAA2, IAA7, IAGLU, IAR4, ICK1, ICK3, IDD2, IGMT1, ILP1, IM, IMD1, IMD2, IMD3, IMPA-7, IMPL1, IMS1,
INDH, IPK2BETA, IPP2, IPT5, IQD24, IQD27, IQD5, IRX14-L, ISPF, J20, JAZ8, JMJ14, KAT3, KCS11, KCS7, KCS9, KDTA, KEA1, KEA2, KOB1, KRP2, KT5, KTI1, KUF1, LACS6,
LAP1, LARP6a, LAX1, LBA1, LBD11, LBD22, LBD4, LCBK1, LCBK2, LCR4, LCR55, LCV1, LCV3, LEA18, LEA4-5, LEJ2, LEW3, LFR, LFY, LHB1B1, Lhca6, LHCB2.2, LHCB4.2, LHCB6, LHT7,
LIL3:2, LIN2, LIP2, LKP2, LLG1, LOH1, LOL2, LON3, LOX1, LPA3, LPA66, LPPbeta, LpxA, LpxD2, LRX3, LSF1, LSM1B, LSP1, LST8-1, LSU1, LSU2, LSU3, LSU4, LTI30, LTL1,
LTP, LTPG1, LUL2, LUL3, LUL4, LWD2, LYK4, LYK5, MAA3, MAB1, MAC5A, MAK10, MAKR4, MAML-4, MAP1D, MAP2A, MAP65-5, MAP70-2, MAPKKK17, MAPKKK18, MAPKKK7, MBAC1, MBD12, MBD4, MBD7,
MBF1C, MC1, MCM5, MCM8, MCM9, MDAR1, MED22B, MED6, MEE12, MEE15, MEE31, MEE32, MEE39, MEE4, MEE48, MEF19, MEF8, MENG, MES5, MFP1, MGP3, MGT4, MGT5, MGT7, MGT9,
MIF3, Mik, MIR172b, MIR404, MIR416, MIR472, MIR773a, MIR777, MIR845a, MIR848, MIRO2, MKK5, MKP2, MLO10, MLO13, MLO3, MLO7, MLO9, MMH-1, MORF1, MORF9, MOS2, MOS4, MPK17, MPK2,
MPK3, MPK6, MPL1, MRB1, MRH2, MRPL11, MS3, MS5, mSFC1, MSH7, MSL6, MSRA5, MSRB3, MSRB5, MSS1, MST1, MTA, mtACP2, mtLPD1, MTO2, MTP11, MUR3, MVD1, MYB1, MYB101,
MYB11, MYB119, MYB12, MYB120, MYB25, MYB39, MYB42, MYB5, MYB97, MYBC1, MYC3, NAC004, NAC015, NAC032, NAC050, NAC060, NAC066, NAC070, NAC077, NAC086, NAC088, NAC089, NACA3, NADP-ME4, NAF1,
NAGK, NAGS2, NAM, NAP12, NAP7, NBP35, NCED3, NCED4, NDA1, NDL1, NDL3, NDP1, NDPK2, NEK3, NERD, NET3C, NF-YA3, NF-YA6, NF-YB11, NF-YB13, NF-YB2, NF-YC1, NF-YC4, NF-YC7, NFD1,
NFD6, NFU2, NHL12, NHL25, NHL3, NHX2, NHX5, NHX6, NIC2, NIG, NINJA, NIP3;1, NIR1, NLP1, NMD3, NOF1, NOXY38, NPGR1, NPQ4, NPR3, NPX1, NQR, NRAMP1, NRAMP3, NRAMP6,
NRPB4, NRPB5, NRPB7, NRPB8B, NRPC1, NRPD1A, NRT1.1, NS1, NSL1, NTL8, NTMC2T5.1, NTMC2T5.2, NTRA, NTRB, NTRC, NTT, NUDT16, NUDT18, NUDT2, NUDT22, NUDT7, NUDT9, NUDX1, NUDX19, NUDX25,
NUDX27, NUP1, OASC, OEP6, OFP12, OGG1, OLEO2, OMR1, OPT3, OPT5, ORA59, ORC2, ORG1, ORP1A, ORP3C, ORS1, OSM34, OTC, OTP43, OTP85, OVA6, P5CS1, PA200, PAB1, PAB2,
PAB6, PAB7, PABN1, PAC, PAD1, PAD2, PAI1, PAL2, PAL3, PAM68, PAO5, PAP21, PAP22, PAP23, PAP9, PARG2, PBD2, PCK2, PCL1, PCN, PCR1, PD1, PDC2, PDC3, pde191,
PDE247, PDE312, PDE320, PDE331, PDE334, PDF1.2, PDF1.2b, PDF1.5, PDF1A, PDIL1-4, PDIL5-1, PDK, PDLP7, PDS1, PDV1, PEN3, PEP, PERK14, PERK3, PEX11C, PEX13, PEX19-2, PFC1, PFK2, PFK5,
PFK6, PFL, PFN2, PGM, PGR3, PGSIP6, PGSIP8, PGY1, PHB3, PHB4, PHB7, PHOS32, PHOT2, Phox4, PHR1, PHT1;3, PHT3;1, PHT3;3, PHT4;2, PHYD, PI4K GAMMA 7, PIA1, PID2, PIF3, PIFI,
PIN1, PIN4, PIP1;5, PIP1A, PIP2;4, PIPK10, PIPK11, PIRL2, PK3, PKS2, PLA-I{beta]2, PLA2-ALPHA, PLA2-GAMMA, PLC5, PLDBETA1, PLDP2, PLIM2c, PLL1, PLS, PME2, PME3, PME38, PMM, PMSR2, PMSR3,
PMT2, PNC1, PNM1, POM1, POP1, PP2-A1, PP2-A15, PP2-B1, PP2-B10, PP2-B11, PP2A-1, PP2CG1, PPa3, PPa5, PPa6, PPAN, PPR40, PQL3, PR4, PRA1.B1, PRA1.B6, PRA1.E, PRA1.F1, PRA1.F4, PRA1.H,
PRD1, PREP2, PRF1, PRF3, PRF5, PRHA, PRMT10, PRMT1A, PRMT3, PRMT4B, PRMT6, PRORP2, PRP39, PRP40C, PRPL11, PRR7, PRS3, PRXIIF, PSAD-1, PSAD-2, PSAE-1, PSAG, PSAH-1, PSAH2, PSAO,
PSAT, PSB29, PSBO2, PSBQA, PSBR, PSBTN, PSD1, PSF1, PSK6, PSKR2, PSP, PTAC6, PTF1, PTP1, PTR1, PUB17, PUB24, PUB49, PUB9, PUM13, PUM16, PUM17, PUM20, PUM3, PUP10,
PUP14, PUP18, PUP7, PYL13, PYL7, PYRB, QC, QQS, QQT1, QUA1, QWRF9, RAB1C, RABA1c, RABA1g, RABA2c, RABA2D, RABA4B, RABC2b, RABE1e, RABH1a, RABH1c, RAD23A, RAD23B, RAD23C, RAD51C,
RAD54, RAE1, RALF23, RALFL25, RALFL29, RANGAP2, RAP2.11, RAP2.9, RAPTOR1, RARE1, RAS1, RBL, RBL1, RBL10, RBL14, RBL3, RBL7, RBOHB, RBP45A, RBP45B, RBR1, RCAR1, RCF3, RCY1, RDH2,
RDM1, RECA1, RECQ4A, RECQL2, REN1, RFNR1, RGL3, RGP4, RH36, RHA1B, RHA3A, RHB1A, RHL41, RIBA2, RIC7, RIE1, RIN1, RIN4, RKF3, RLK, RLK902, RLP12, RLP14, RLP16, RLP45,
RLP5, RLP50, RMF, RMI1, ROC3, ROD1, ROF1, ROPGEF12, ROS3, RPA2, RPB5E, RPE, RPL23AA, RPL24, RPL3B, RPL3P, RPL9, RPS10B, RPS15AD, RPS2, RPSAb, RPT2b, RPT3, RPT4A, RPT6A,
RRF, RS2Z32, RS31a, RSR4, RST1, RSW10, RUS1, RUS4, RVE8, SAB, SAD2, SAMBA, SAP, SAR1, SAR3, SARA1A, SAUR21, SAUR27, SAUR28, SBPASE, SCO1, SCO2, scpl35, scpl40, scpl44,
scpl50, SCRL14, SD3, SDH1-2, SDH2-1, SDH2-2, SDH4, SDH8, SDHAF2, SDN1, SDN2, SDR5, SEC15B, SEC5B, SECA2, SECE1, SEF, SEH1H, SEN2, SERAT2;1, SGR9, SHA, SHH2, SHI, SHOT1,
SHW1, SIB1, SIB2, SIEL, SIGC, SIGF, SIP1, SIP2, SIP3, SIR, SIRANBP, SIRB, SK13, SK16, SK20, SK21, SKdZeta, SKIP, SKIP2, SKIP5, SKIP6, SKOR, SKS1, sks13, SKS2,
sks5, SKS6, SLAH2, SLG1, SLO1, SLP1, SLP2, smB, SMC3, SMO2-2, SMP2, SMT1, SMT3, SNF7.1, SNM1, SNRK2.1, SNRK2.3, SNRK2.4, SOL1, SOS5, SOX, SP1L4, SPDS2, SPIK, SPL12,
SPL15, SPL2, SPP, SPPL4, SPPL5, SPR1, SQE2, SQE6, SR34b, SRG3, SRO1, SRO2, SRO3, SRS2, SRS5, SSP4, STE1, STL2P, STN8, STR16, STRS2, STT3A, STY46, STY8, SUC5,
SUC9, SULA, SULTR3;1, SULTR4;2, SUS2, SUT4, SUVH3, SUVH6, SUVR4, SWI3B, SYN1, SYNC1, SYNC3, SYP122, SYP42, TAF11b, TAF12, TAF15b, TAFII21, TAP38, TAPX, TAR1, TAS1A, TAS1C, TAS2,
TAT3, TBL16, TBL22, TBL27, TBL32, TBL45, TCH3, TCL1, TCP16, TCP8, TCP9, TCTP, TDP1, TEJ, TEL2, TEM1, TERT, TET12, TET13, TEX1, TFIIS, TGA1, TGH, TH1, THA1,
THFS, Tic20-I, Tic20-II, Tic20-IV, Tic20-V, TIC21, TIC55-II, TIF3H1, TIL1, TIM17-1, TIM23-1, TIM44-1, TIM9, TIP, TIP2, TIP3;1, TL29, TLP11, TLP2, TLP7, TLP8, TMM, TMN1, TMN7, TOC159,
TOM1, TOM20-2, TOM22-V, TOM3, TOM40, TOM5, TOM7-2, TPK2, TPLATE, TPP, TPPG, TPS11, TRH1, TRM10, TRM24, TRM25, TRM82, TRN1, TRO, TRS120, TRX-M4, TRXF1, TRY, TSPO, TT12,
TT4, TT5, TTG1, TUA2, U11/U12-31K, U2A', U49.1, U6-1, U6-26, UBA1A, UBC20, UBC28, UBC32, UBC37, UBP17, UBP2, UBP21, UBP7, UCC2, UCC3, UCP3, UDG4, UGE2, UGE5, UGP1,
UGT71B6, UGT71C3, UGT72B3, UGT73B5, UGT78D2, UGT85A2, UGT85A4, UGT85A5, UGT85A7, UGT87A2, UMAMIT1, UMAMIT43-psi, UMAMIT44, UMAMIT47, UMAMIT7, UNE10, UNE11, UNE18, UP6, UPL1, UPP, UPS2, URED, UTR1, UTr7,
VAB1, VAMP714, VAT1, VDAC4, VFB1, VHA-A3, VIP3, VIP4, VIT1, VND1, VPS35B, VPS35C, VPS45, VPS9A, VRN5, VSR7, WEE1, WIN1, WNK8, WOX1, WPP2, WRI4, WRKY12, WRKY24, WRKY35,
WRKY38, WRKY45, WRKY58, WRKY62, WRKY7, WRKY75, WTF1, WTF9, WUS, WVD2, XCT, XID, XIF, XPO1A, XRCC3, XT1, XTH12, XTH13, XTH24, XTH8, XXT3, XXT4, Y14, YLMG1-1, YLMG2,
YLS8, YLS9, YUC7, Z-ISO, ZAT6, ZAT7, ZCF125, ZCF61, ZEU1, ZF3, ZFP10, ZFP5, ZFP8, ZIP2, ZIP3, ZIP6, ZPR3, ZPR4

Regulon: AT5G51190 binding targets
Family: AP2EREBP
Product: Integrase-type DNA-binding superfamily protein
GEO sample: GSM1925088
